Organism: Homo sapiens
Source: Human Phenotype Ontology gene annotations

Genes with this phenotype in their diseases (4):
- ENPP1 (ectonucleotide pyrophosphatase/phosphodiesterase 1): Autosomal recessive hypophosphatemic rickets (ORPHA:289176, very frequent)
- RSPRY1 (ring finger and SPRY domain containing 1): Progressive spondyloepimetaphyseal dysplasia-short stature-short fourth metatarsals-intellectual disability syndrome (ORPHA:457395, frequent)
- DMP1 (dentin matrix acidic phosphoprotein 1): Autosomal recessive hypophosphatemic rickets (ORPHA:289176, very frequent)
- GDF5 (growth differentiation factor 5): acromesomelic dysplasia, Hunter-Thompson type (OMIM:201250)

Phenotype: Distal femoral bowing
A bending or abnormal curvature of the distal portion of the femur.
Identifier: HP:0005096
Parent terms: is a Femoral bowing
